Organism: Homo sapiens
Source: Enrichr library CellMarker 2024
Set type: marker genes of a cell type
Resource: http://bio-bigdata.hrbmu.edu.cn/CellMarker/

Genes (10):
- CD200 (CD200 molecule)
- CD24 (CD24 molecule)
- CD44 (CD44 molecule (IN blood group))
- CXCR4 (C-X-C motif chemokine receptor 4)
- ITGB1 (integrin subunit beta 1)
- NCAM1 (neural cell adhesion molecule 1)
- POU5F1 (POU class 5 homeobox 1)
- PROM1 (prominin 1)
- RNMT (RNA guanine-7 methyltransferase)
- THY1 (Thy-1 cell surface antigen)

Set: Cancer Stem Cell Kidney Human
